Disease: Respiratory failure without hypercapnia
Species: Homo sapiens
Database: DisGeNET, all sources
UMLS: C0340194
Class: Disease or Syndrome

Score below 0.1, mostly text-mined (9):
- SFTPB (surfactant protein B)
- ABO (ABO, alpha 1-3-N-acetylgalactosaminyltransferase and alpha 1-3-galactosyltransferase)
- ACTB (actin beta)
- SERPINH1 (serpin family H member 1)
- CSF2 (colony stimulating factor 2)
- CSF2RA (colony stimulating factor 2 receptor subunit alpha)
- ACE (angiotensin I converting enzyme)
- PCOS1 (polycystic ovary syndrome 1)
- COPD (Pulmonary disease, chronic obstructive, severe early-onset)
